Organism: Homo sapiens
Source: Harmonizome dataset Pathway Commons Protein-Protein Interactions
Set type: interacting protein
Association: protein-protein associations from low-throughput or high-throughput protein-protein interaction data
Measurement: association by data aggregation

Genes (3):
- HNF4A (hepatocyte nuclear factor 4 alpha)
- UBC (ubiquitin C)
- ELAVL1 (ELAV like RNA binding protein 1)

Set: ADAT1
adenosine deaminase, tRNA-specific 1. This gene is a member of the ADAR (adenosine deaminase acting on RNA) family. Using site-specific adenosine modification, proteins encoded by these genes participate in the pre-mRNA editing of nuclear transcripts. The protein encoded by this gene, tRNA-specific adenosine deaminase 1, is responsible for the deamination of adenosine 37 to inosine in eukaryotic tRNA. Alternatively spliced transcript variants have been described. [provided by RefSeq, Jul 2010] (NCBI Entrez Gene Database, 23536)
Link: http://www.ncbi.nlm.nih.gov/gene/23536
